Curated Gene Ontology annotations of one organism
Evidence codes: EXP inferred from experiment; ISS sequence or structural similarity

aspartic-type peptidase activity (molecular function, GO:0070001)
- P07584 (Astacin): enables, ISS PMID:22472438

glutamic-type peptidase activity (molecular function, GO:0070002)
- P07584: enables, ISS PMID:22472438

metalloendopeptidase activity (molecular function, GO:0004222)
- P07584: enables, EXP PMID:2261483

peptidase activity (molecular function, GO:0008233)
- P07584: enables, ISS PMID:22206759

cell adhesion (biological process, GO:0007155)
- P07584: involved in, ISS PMID:22206759

fertilization (biological process, GO:0009566)
- P07584: involved in, ISS PMID:22206759

negative regulation of binding of sperm to zona pellucida (biological process, GO:2000360)
- P07584: involved in, ISS PMID:22472438

positive regulation of protein processing (biological process, GO:0010954)
- P07584: involved in, ISS PMID:22472438

prevention of polyspermy (biological process, GO:0060468)
- P07584: involved in, ISS PMID:22472438

cortical granule (cellular component, GO:0060473)
- P07584: located in, ISS PMID:22472438

cytoplasm (cellular component, GO:0005737)
- P07584: located in, ISS PMID:22206759

plasma membrane (cellular component, GO:0005886)
- P07584: located in, ISS PMID:22206759

Organism: Astacus astacus
